# breast fibroadenoma

Organism: Mus musculus
Source: Alliance of Genome Resources disease annotations
Evidence codes: IEA electronic annotation

A breast benign neoplasm comprised of fibrous and glandoular tissues located in breast.

Associated genes (2):
- Wnt7b (WNT family member 7B): marker via orthology, IEA based on WNT7B (Hsa)
- Prlr (prolactin receptor): implicated via orthology, IEA based on PRLR (Hsa)

Identifier: DOID:1618
Synonyms: cellular fibroadenoma; complex fibroadenoma of breast; fibroadenoma of breast; juvenile fibroadenoma; juvenile fibroadenoma of breast
Parent terms: is a breast benign neoplasm; is a Fibroadenoma
